Set: Ectromelia virus ERPV putative phosphotransferase anion transport protein
Species: Homo sapiens
Database: Enrichr library Virus-Host PPI P-HIPSTer 2020
Set type: human proteins that interact, or are predicted to interact, with a virus or viral protein
Resource: http://phipster.org/

Genes (17):
APP, ATM, BAG3, CTNNB1, EP300, GRB2, H2AX, HSPA4, HSPA8, MSN, RHOA, SRC, STAT1, STAT3, TRIM28, YWHAE, YWHAQ
